Organism: Homo sapiens
Source: Enrichr library WikiPathway 2023 Human
Set type: genes taking part in a curated pathway
Resource: https://www.wikipathways.org/

Genes (9):
SLC6A19, SLC3A2, SLC3A1, CLTRN, SLC1A1, SLC7A9, SLC7A7, SLC36A2, SLC6A20

Gene set: Amino Acid Transport Defects IEMs WP5029
